Organism: Caenorhabditis elegans
Source: Alliance of Genome Resources disease annotations
Evidence codes: IEA electronic annotation

Associated genes (1):
- eat-6 (Sodium/potassium-transporting ATPase subunit alpha): implicated via orthology, IEA based on ATP1A3 (Hsa)

Disease: developmental and epileptic encephalopathy 99
A developmental and epileptic encephalopathy characterized by onset of seizures in early childhood that has material basis in heterozygous mutation in the ATP1A3 gene on chromosome 19q13.
Identifier: DOID:0070385
Synonyms: DEE99; early infantile epileptic encephalopathy 99
Parent terms: is a autosomal dominant disease; is a developmental and epileptic encephalopathy
